Organism: Homo sapiens
Source: Orphanet rare diseases and associated genes

Associated genes (1):
- EBP (EBP cholestenol delta-isomerase): disease-causing germline mutation(s), PMID:24459067

Disease: MEND syndrome
A rare, genetic, syndromic, sterol biosynthesis disorder affecting males characterized by skin manifestations, including collodion membrane, ichthyosis, and patchy hypopigmentary lesions, associated with severe neurological involvement (e.g. intellectual disability, delayed psychomotor development, seizures, hydrocephalus, cerebellar/corpus callosum hypoplasia, Dandy-Walker malformation, hypotonia) and craniofacial dysmorphism (large anterior fontanelle, telecanthus, hypertelorism, microphthalmia, prominent nasal bridge, low-set ears, micrognathia, cleft palate). 2,3 toe syndactyly, polydactyly, and kyphosis, as well as ophthalmic, cardiac and urogenital anomalies may also be associated.
Identifier: ORPHA:401973
Parent terms: is a Sterol biosynthesis disorder; is a Multiple congenital anomalies/dysmorphic syndrome-intellectual disability; is a Neurometabolic disease; is a Genetic multiple congenital anomalies/dysmorphic syndrome-intellectual disability
